Organism: Mus musculus (genes given as human orthologs)
Source: ChEA3, literature ChIP-seq library
Content: genes bound by the factor in one published ChIP-seq study

Putative targets (945):
AACS, ABCA12, ABCA4, ABCB6, ABCB9, ABCC1, ABCC2, ABCC4, ABCC5, ABHD12, ABHD5, ABI1, ACACB, ACAP2, ACO2, ACTL7B, ACYP1, ADAM23, ADAMTSL4, ADAT2, ADCY1, ADCY7, ADCY8, ADD3, ADGRL2,
ADGRL4, ADH7, ADK, ADO, ADSS1, AGA, AGL, AHR, AIP, AK5, AKAP6, AKAP7, AKT3, AKTIP, ALDH1A1, ALDH8A1, ALG10B, ALOX5AP, ALS2, AMPD3, ANGEL1, ANGPT1, ANK3, ANKRD16, ANKRD44,
ANKRD7, ANXA1, AOX1, APIP, APOL6, APOOL, APPBP2, APPL2, ARAP2, AREG, ARFGAP3, ARHGAP18, ARHGAP23, ARHGAP32, ARHGAP5, ARHGDIB, ARHGEF28, ARRDC4, ASB3, ASF1A, ASGR1, ATF1, ATG16L2, ATG5, ATL2,
ATP1B1, ATP5MC3, ATP8B4, ATRNL1, AUTS2, AVPI1, AVPR1A, AXIN2, B3GALNT2, B3GNT2, BABAM2, BAX, BBS5, BBS9, BCAR3, BCL2L14, BCL6, BET1, BFSP2, BLVRB, BMP4, BMP6, BMP8A, BMPER, BMPR1A,
BRI3BP, BTBD3, BTC, BTG1, BUD31, C1GALT1, C6, CACHD1, CACNA1D, CACNA1E, CACNA2D1, CACNA2D3, CALHM4, CALHM5, CAMK1D, CAP2, CAPN7, CASP6, CAT, CATSPER1, CAVIN2, CAVIN3, CBR3, CCDC90B, CCL1,
CCL8, CCNT2, CD164, CD247, CD302, CD34, CD3G, CD9, CDADC1, CDC34, CDC42BPA, CDC42EP3, CDC50CP, CDH11, CDH2, CDH8, CDH9, CDK19, CDK5RAP2, CDKN1A, CDKN2B, CDKN3, CDS2, CEBPB, CEP170,
CEP290, CEP68, CEP70, CES1, CFAP36, CGRRF1, CHIC2, CHN2, CHORDC1, CHPT1, CHRM3, CHST11, CHSY1, CILK1, CILP2, CITED2, CKAP2L, CLASP1, CLCA3P, CLCN1, CLDN3, CLDN4, CLEC1A, CLN5, CLSTN1,
CLTC, CLXN, CNTN1, COIL, COL14A1, COL1A2, COL4A1, COL5A1, COLEC10, COMMD6, COPG1, COQ7, COQ8A, CORO7, COX6C, CPNE8, CPT1A, CR1L, CR2, CREG1, CRELD1, CREM, CRIM1, CRYBG1, CRYZ,
CSMD3, CST6, CSTB, CSTF2T, CTNNA1, CTNND1, CTSB, CTSO, CUTC, CXCL5, CYP1B1, CYP39A1, CYTH3, DAAM2, DAB2IP, DAGLB, DAP, DAPK1, DAPP1, DCAF6, DCLK2, DCN, DCTD, DDC, DDR2,
DENND2B, DENND4C, DESI2, DHX35, DHX37, DHX40, DHX57, DIPK1A, DIRAS2, DLGAP1, DLX2, DOCK5, DOK1, DPPA4, DPYD, DSC3, DTWD1, DTX4, DUSP1, DUSP4, DYNLL2, DYNLRB2, E2F6, ECD, ECM1,
EDNRB, EEA1, EEF1A2, EEIG1, EFL1, EFNA5, EFNB2, EFR3A, EGLN3, EHF, EIF3H, EIF4E3, EMC2, ENAH, ENC1, ENPP5, ENTPD5, EPHB3, EPHX1, EPM2A, EPS8L3, ERC2, ERCC4, ESD, ESR1,
ETAA1, ETNPPL, ETS1, ETS2, EXD1, EXOC6, EXT1, EYA1, EYA4, F3, FAM131B, FAM135B, FAM13C, FAM43A, FANCL, FAT4, FBF1, FBLIM1, FBXL3, FBXO33, FCHSD2, FCSK, FDFT1, FETUB, FGD3,
FGF10, FGF23, FGF7, FGL2, FJX1, FKBPL, FLACC1, FLVCR1, FMNL2, FN1, FNBP1, FNTA, FOXA2, FOXD1, FOXP1, FOXQ1, FRK, FRMD6, FRMD8, FSCN1, FSHR, FTH1, FYN, FZD6, FZD7,
GABARAPL1, GABRP, GADD45G, GALK2, GALR1, GAS1, GATD1, GBE1, GCLC, GCLM, GCNT1, GDI2, GDNF, GIN1, GIPC2, GJA1, GLI2, GLIS3, GLYCAM1, GOLIM4, GOLPH3, GOLPH3L, GORAB, GPC5, GPC6,
GPR161, GPR85, GPT2, GRB10, GRB14, GRIA2, GRID1, GRIP2, GRK5, GRM1, GSAP, GSTA3, GSTA4, GSTM1, GSTM2, GSTM3, GSTM4, GVINP1, GZF1, H1-2, HABP2, HACE1, HAPLN1, HAS2, HBP1,
HECA, HERC3, HES1, HFE, HHEX, HINT3, HIPK2, HMOX1, HS3ST5, HSD17B7, HTR7, IDH1, IFIT3, IGF1, IGF2BP2, IGFBP3, IGFBP7, IKBKG, IL15, IL33, IL7, INF2, INHBB, INSIG2, IPMK,
IPO13, IPO9, IRAG1, IRF2BP2, IRS1, IRS2, ITGA8, ITGB2, ITPR2, IVD, IZUMO1, JAG1, KCNA4, KCNAB1, KCNF1, KCNH3, KCNH5, KCNJ2, KCNV1, KCTD17, KDELR2, KHDRBS3, KIF1B, KIF26B, KIF2A,
KIFAP3, KLF12, KLF4, KLF5, KLF6, KLF9, KLHDC8A, KLHL21, KRAS, KREMEN1, KTN1, L3MBTL3, LACTB, LAMA2, LAMA4, LAMC1, LAMC2, LAPTM4B, LAYN, LBH, LCP1, LDAF1, LEFTY1, LEMD3, LHFPL2,
LIFR, LILRB4, LMCD1, LMF1, LMNA, LMO7, LNPK, LNX1, LPL, LPP, LRBA, LRCH1, LRIG2, LRP12, LRP2, LRP8, LRRC49, LRRC4C, LRRK1, LYPD6B, LYPLAL1, LYVE1, MACF1, MAF, MAFF,
MAFG, MAGI3, MAGOHB, MAMDC2, MAML2, MAN2A1, MAOA, MAP3K1, MAP3K4, MAP3K9, MAP4K3, MAPK8, MARCKS, MAT2B, MATN2, MC3R, MCFD2, MCM9, MCOLN2, MCUB, MDFIC, MDM2, MEGF9, MEIS1, METTL15,
MGMT, MGST2, MICU1, MID1, MKRN2, MLH3, MLYCD, MMADHC, MMD, MMS19, MN1, MPEG1, MRC2, MREG, MRPL13, MRPL14, MRPL33, MRPL38, MRPL57, MRPS18A, MRTFA, MTAP, MTDH, MTMR12, MUC20,
MUC3A, MYCBP2, MYH9, MYO16, NAA20, NALCN, NAPB, NAV1, NCBP2, NCOA7, NDUFB3, NEK7, NETO2, NEUROD4, NFYB, NHSL1, NIPAL2, NIT2, NOS1AP, NPEPPS, NPNT, NQO1, NR1D2, NR1I4, NR2F2,
NRXN1, NSD1, NSMCE2, NTS, NUAK1, NUBPL, NUDT13, NUP88, OASL, OAT, OIT3, OLA1, OPA1, OPCML, OPRM1, OSBPL8, OSCAR, OSGIN1, OSMR, OXR1, P4HA1, PACC1, PACSIN2, PAH, PAIP1,
PAK6, PAM, PAPPA, PARD6G, PAWR, PBX1, PBX4, PCDH20, PCDH7, PCDH9, PCLO, PCTP, PDC, PDGFC, PDIA4, PDLIM3, PDZRN3, PELI2, PEX2, PEX5L, PFDN1, PGAP1, PGD, PHF3, PHLDA1,
PHOSPHO1, PHTF2, PHYHIPL, PI15, PI4K2A, PIGK, PIK3CA, PIK3CB, PIK3CD, PIK3CG, PIP4P2, PITPNM1, PJA2, PKD1, PKDCC, PKM, PLA2G4A, PLA2G6, PLAAT1, PLAC8L1, PLAUR, PLEKHA3, PLEKHG6, PLN, PLPP2,
PLRG1, PLXDC2, PLXNA2, POLQ, POLR2J, POLR3K, POU2F1, POU4F1, PPARD, PPIF, PPM1D, PPM1H, PPP1R12A, PPP1R12B, PPP1R3A, PPP2R5A, PPP2R5E, PPP4R2, PRDX1, PRDX6, PREP, PREX2, PRKAA1, PRKAR2B, PRKCD,
PRKG1, PRR13, PRRT1, PRRT3, PRRX1, PSMG1, PSPC1, PTCD1, PTGIR, PTGR1, PTGR2, PTGS2, PTP4A1, PTPRK, PTPRM, PTTG1IP, PTX3, PYGB, QPCT, RAB10, RAB24, RAB32, RAB3C, RAB3GAP1, RABEP1,
RABL2A, RAF1, RAI14, RALGPS2, RANBP6, RASA4, RASGRP3, RASL11B, RASSF6, RASSF8, RBFOX1, RBFOX2, RBKS, RBMY1A1, RCAN2, REV3L, RGMA, RGMB, RGS10, RGS4, RHOU, RIDA, RMDN2, RND3, RNF115,
RNF139, RNF141, RNF216, ROCK2, RORB, RPL10A, RPL5, RPS12, RPS15A, RPS6, RSPO2, RTP4, RXRA, S1PR3, SAMD4A, SAMD5, SARAF, SASH1, SCAMP1, SCEL, SCFD2, SCML4, SCPEP1, SCYL1, SCYL3,
SDCCAG8, SEC24D, SEC63, SEMA3E, SEMA4A, SEMA6D, SENP5, SERAC1, SERPINA12, SERPINB9, SERPINE1, SERPINF1, SERTAD3, SETBP1, SFRP2, SGK1, SGO2, SH3BP5, SH3RF2, SHISA2, SIK2, SIM1, SIM2, SIPA1L2, SIX4,
SLC16A9, SLC1A4, SLC20A2, SLC22A12, SLC22A16, SLC22A23, SLC25A30, SLC30A1, SLC30A10, SLC30A4, SLC35E3, SLC39A10, SLC40A1, SLC41A2, SLC44A3, SLC48A1, SLC4A4, SLC66A3, SLC67A2, SLC6A5, SLC7A11, SLMAP, SLPI, SMAD3, SMC5,
SMNDC1, SNRPD3, SNX1, SNX13, SNX22, SNX29, SNX4, SOAT1, SOCS3, SOCS5, SORBS2, SORCS1, SORCS3, SOX13, SP3, SPATA19, SPATS2, SPCS3, SPIC, SPP2, SPRED1, SQOR, SQSTM1, SRA1, SRP9,
SRXN1, SSC4D, SSPN, SSR3, ST3GAL1, ST3GAL2, ST3GAL4, ST7, ST8SIA4, STARD13, STC2, STIM2, STRN, STXBP5L, STYK1, SUB1, SULF1, SUMO2, SYNC, SYNE1, SYNJ2, SYNPO2, SYT10, TALDO1, TANC1,
TANC2, TATDN3, TAX1BP1, TBC1D14, TBC1D23, TBCE, TBCEL, TBL1XR1, TBXAS1, TCF4, TCF7L2, TCFL5, TENM1, TENT4B, TERF2, TFPI, TGFB2, TGIF1, TGM3, TIAM2, TKT, TMC6, TMC7, TMEFF1, TMEFF2,
TMEM108, TMEM117, TMEM14A, TMEM174, TMEM179, TMEM44, TMEM63A, TMEM64, TMPRSS6, TMTC2, TMTC3, TMTC4, TNC, TNFRSF11B, TNFRSF1A, TNRC6B, TOGARAM2, TOM1, TOMM20, TPD52L1, TPM1, TRAM2, TRIB1, TRPM8, TSC2,
TSEN2, TSKU, TSPAN2, TSPAN3, TTC33, TTC36, TTC9, TTLL1, TTLL11, TUBB3, TUBE1, TWF1, TWIST1, TXLNB, TXNDC5, TXNRD1, UBC, UBE2V2, UBE2Z, UBE4A, UBL3, UBR5, UNC5B, USP20, USP42,
USPL1, UTRN, VASN, VCAN, VEGFA, VEGFC, VMP1, VPS13A, VPS8, VTA1, VWA5B2, WAPL, WASF1, WASHC3, WDR81, WDR91, WDSUB1, WNT5A, YAF2, YES1, YIPF5, YPEL5, YWHAG, YWHAZ, ZBTB20,
ZBTB48, ZBTB8A, ZBTB8B, ZC3H11A, ZC3HAV1, ZDHHC17, ZDHHC20, ZFAND2B, ZFAT, ZFPM2, ZMAT4, ZMIZ1, ZNF148, ZNRF3, ZRSR2P1, ZSCAN12, ZSCAN2, ZWINT, ZYX, ZZEF1

Experiment (factor, PMID, method, cell type, species): NFE2L2 20460467 CHIPSEQ MEF MOUSE
